hypotrichosis 11
Homo sapiens, Rat Genome Database disease ontology annotations

A hypotrichosis that has material basis in a autosomal dominant mutation of the SNRPE gene on chromosome 1q32.1.

Identifier: DOID:0110708
Synonyms: HYPT11; SNRPE-RELATED DISORDER
Parent terms: is a autosomal dominant disease; is a hypotrichosis
Evidence codes: IAGP association of genotype and phenotype

Genes annotated directly (1):
- SNRPE (small nuclear ribonucleoprotein polypeptide E): IAGP from ClinVar; IAGP from OMIM; IAGP from ClinVar PMID:23246290; 1 more
